# LTF (lactotransferrin)

Organism: Homo sapiens
Source: ChEA3 tissue library, lung
Content: genes co-expressed with the factor in samples of this tissue

Co-expressed genes (300):
BPIFB1, CYP4X1, IGHV1-69-2, CAPN13, IGKV1-12, IGKV1-5, IGKV1-33, MMP7, IGLV3-21, IGLC2, CCDC146, SERPINF1, WFDC2, HYDIN, IRF6, ADAM28, IGKC, SLC44A4, RSPH4A, ECT2L, PLEKHS1, C4A, DMBT1, KLK11, UBD,
UBXN10, DNAH6, XBP1, TMEM190, IGLV1-40, TEKT1, IGLC3, IGLC1, ZMYND10, IGHV7-27, IGKV4-1, C6, IGKV3-20, ST6GALNAC1, CFAP43, IGLL5, CXCL17, APOA4, CTSE, CIMIP1, HIPK3, SLPI, DNAH9, ST6GAL1, FAM216B,
IGLV3-1, IGHV1-68, IGKV3-15, WDR49, IGHG1, IGHV3-21, LIMK2, IGKV3-11, FOXJ1, SCPEP1, DNAH7, SPAG17, IGHA2, CAPSL, MPZL2, TMEM232, RP11-467J12.4, CFAP91, GM2A, DNAH10, CIMAP3, ODAD2, CFAP144, IGHG3, IGHV1-18,
TLR1, ERICH3, PIGR, MS4A8, IGHV3-30, IRAK3, IGLV2-23, INSR, ATP12A, IGHV1-69, LRRIQ1, MAP3K19, SPATA18, GLUL, CFAP47, ZBBX, RP1, CHST15, IGHV3-23, AGR3, CD163, IGKV1D-16, MAFB, DNAH5, C4B,
NRSN1, DNAH12, IGHV1-2, SCNN1B, IGHV4-59, CFAP90, TRPV4, SPATA6, CFAP206, SPMIP6, TSPAN1, CIBAR2, DERL3, SPAG6, IGLV2-14, SERPINI2, TPPP3, CFAP45, IGHV1-46, IGHV1OR15-9, ANKRD66, SEL1L3, DNAH3, ADGB, IGHV5-51,
MAP3K5, STOX1, IGLV3-9, CFAP263, LRRC23, CABCOCO1, VILL, IGHV1-3, LRIG1, RALGAPA2, PLXNC1, ALDOB, MORN5, ERN2, SCNN1G, CFAP57, PTPRT, IGLV6-57, FHAD1, SNTN, SERPINA3, CLIC6, SRD5A2, TP53INP1, CR1,
GSN, MAST4, CDHR3, CWH43, FABP7, IGHV2-5, SYT8, DNALI1, IGHJ5, IGHJ4, CFAP276, IL1R2, SAXO2, IGHV4-39, IGHJ3, DRC1, CFAP61, CFAP77, CFH, DUOX2, CAPS, ACSL1, CHST9, SPIC, CFAP52,
SORBS2, TTC21A, IGKV1-17, IGHG4, STAT3, CFAP65, WBP1L, C6orf118, MUC17, TYMP, C3, TLR2, SERPINB12, BLNK, C1QC, MAP6, HNMT, PRR15L, LOC102723475, CFAP73, SLC1A3, IGKV1-16, SPG11, DRC5, DPYD,
LY75, ARMC3, IGHV3OR16-12, LRRC10B, C1orf87, RSPH1, LDLRAD1, AC026348.1, ANKRD65, IGHV3-11, ACSL5, IGHV1-24, ETS2, SPAG8, CFI, IGHA1, PARP9, RGS22, IL1R1, IGKV3D-11, CCDC39, IGHV2-70, KIF13B, DYDC2, C2,
RFX3, DES, MMP9, CLXN, DNAI1, TMT1A, MYH11, MROH9, RAB36, IGLV2-11, LRRC4, IGLV1-36, FAM20A, IGLV1-44, PLN, SLC15A2, AHR, CCDC60, C9orf72, ROPN1L, NEK10, DNAI7, DNAI3, MECOM, MZB1,
APOE, ST6GALNAC2, LRG1, IGLV2-8, CR2, MYO1D, SERPINA1, SPSB1, CFAP126, DNAI2, CCDC170, PELI1, CFAP221, IGLV1-47, GOLGB1, KNDC1, CDS1, TLR4, CFAP44, APOBEC4, FCGRT, HIPK1, CFAP53, FCHO2, USP54,
SLC6A1, SAT1, PROM1, IGKV1-27, CFAP58, IGHG2, FKBP5, DRC9, JAK2, IGLV3-25, CCL19, RBM47, CYP2F1, ODAD4, CFTR, PARP14, HMCN1, SEMA4A, DCDC2B, CAPN9, CCDC78, NEK11, RNF144B, MARCHF1, GAS2L2
